lumbar dorsal root ganglion Peripherin neuron, peripheral nervous system
Homo sapiens, Human Reference Atlas ASCT+B tables

Located in: Lumbar dorsal root ganglion
Organ: peripheral nervous system
References: Chang (2018) http://dx.doi.org/10.1007/s12264-017-0132-3; http://dx.doi.org/10.1007/s12264-017-0132-3,; Haberberger (2019) https://doi.org/10.3389/fncel.2019.00271; https://doi.org/10.3389/fncel.2019.002711

Protein markers (1):
- PRPH (peripherin)
